Organism: Homo sapiens
Source: miEAA, miRTarBase mature

microRNAs (106):
hsa-miR-1206 hsa-miR-548ae-5p hsa-miR-6883-3p hsa-miR-548au-5p hsa-miR-584-3p hsa-miR-4474-5p hsa-miR-548i hsa-miR-4644 hsa-miR-1323 hsa-miR-559 hsa-miR-6892-3p hsa-miR-2276-5p hsa-miR-4478 hsa-miR-548aq-5p hsa-miR-548ar-5p hsa-miR-497-3p hsa-miR-4657 hsa-miR-6515-3p hsa-miR-548ad-5p hsa-miR-4695-3p hsa-miR-3929 hsa-miR-5197-5p hsa-miR-193b-3p hsa-miR-374a-5p hsa-miR-642a-5p
hsa-miR-369-3p hsa-miR-4529-5p hsa-miR-548aa hsa-miR-193a-3p hsa-miR-4531 hsa-miR-3605-5p hsa-miR-4716-5p hsa-miR-7847-3p hsa-miR-548l hsa-miR-3662 hsa-miR-197-3p hsa-miR-5192 hsa-miR-548ak hsa-miR-454-5p hsa-miR-6505-5p hsa-miR-548j-5p hsa-miR-3145-5p hsa-miR-548av-5p hsa-miR-548ap-3p hsa-miR-3919 hsa-miR-1285-5p hsa-miR-6847-3p hsa-miR-548o-3p hsa-miR-4789-5p hsa-miR-1287-5p
hsa-miR-4277 hsa-miR-4756-3p hsa-miR-877-3p hsa-miR-548a-5p hsa-miR-3914 hsa-miR-4496 hsa-miR-1304-3p hsa-miR-3190-5p hsa-miR-4434 hsa-miR-548c-5p hsa-miR-4491 hsa-miR-1272 hsa-miR-8054 hsa-miR-548t-3p hsa-miR-8055 hsa-miR-653-3p hsa-miR-185-5p hsa-miR-548o-5p hsa-miR-1265 hsa-miR-873-5p hsa-miR-548ay-5p hsa-miR-1911-3p hsa-miR-548d-5p hsa-miR-5680 hsa-miR-483-3p
hsa-miR-548ab hsa-miR-551b-5p hsa-miR-5692b hsa-miR-6516-3p hsa-miR-4516 hsa-miR-548am-5p hsa-miR-5692c hsa-miR-548k hsa-miR-4306 hsa-miR-548y hsa-miR-7156-3p hsa-miR-3187-3p hsa-miR-4261 hsa-miR-548w hsa-miR-552-3p hsa-miR-374b-5p hsa-miR-3135b hsa-miR-129-5p hsa-miR-5703 hsa-miR-4764-5p hsa-miR-7153-3p hsa-miR-548h-5p hsa-miR-508-5p hsa-miR-539-5p hsa-miR-548b-5p
hsa-miR-764 hsa-miR-6734-3p hsa-miR-548as-5p hsa-miR-548bb-5p hsa-miR-548ap-5p hsa-miR-8084

microRNA set: SHISA9
